Organism: Homo sapiens
Source: DisGeNET, all sources
Class: Disease or Syndrome

Score below 0.1, mostly text-mined (10):
- DMD (dystrophin)
- LRP5 (LDL receptor related protein 5)
- BEST1 (bestrophin 1)
- BGLAP (bone gamma-carboxyglutamate protein)
- COL1A1 (collagen type I alpha 1 chain)
- CYP19A1 (cytochrome P450 family 19 subfamily A member 1)
- ESR1 (estrogen receptor 1)
- IGF1 (insulin like growth factor 1)
- PTH (parathyroid hormone)
- SPARC (secreted protein acidic and cysteine rich)

Disease: Idiopathic osteoporosis
UMLS: C0158447
